Organism: Macaca mulatta
Source: Gene Ontology annotations
Aspect: molecular function
Evidence codes: IBA biological aspect of ancestor; IEA electronic annotation

Genes annotated directly (2):
- PAPSS1 (3'-phosphoadenosine 5'-phosphosulfate synthase 1): enables, IEA; IBA
- PAPSS2 (3'-phosphoadenosine 5'-phosphosulfate synthase 2): enables, IEA; IBA

GO term: adenylylsulfate kinase activity
Catalysis of the reaction: adenosine 5'-phosphosulfate + ATP = 3'-phosphoadenylyl sulfate + ADP + H+.
Identifier: GO:0004020
Synonyms: adenosine-5'-phosphosulfate 3'-phosphotransferase activity; adenosine-5'-phosphosulphate 3'-phosphotransferase activity; adenylyl-sulfate kinase activity; adenylyl-sulphate kinase activity
Parent terms: is a kinase activity; is a phosphotransferase activity, alcohol group as acceptor
